# ectodermal digestive tract morphogenesis (GO:0048567)

Organism: Caenorhabditis elegans
Source: WormEnrichr library GO Biological Process AutoRIF
Set type: genes linked to the term through PubMed papers that mention both

Genes (11):
egl-5, elt-7, end-1, lin-26, mab-5, pha-4, skn-1, tam-1, unc-39, unc-5, unc-6
